Organism: Mus musculus
Source: Gene Ontology annotations
Aspect: molecular function
Evidence codes: IBA biological aspect of ancestor; IDA direct assay; IEA electronic annotation; IMP mutant phenotype; ISO sequence orthology; ISS sequence or structural similarity

Genes annotated directly (14):
- Arid5a (AT-rich interaction domain 5A): enables, IMP PMID:27022145; IDA PMID:27671645
- Cpeb3 (cytoplasmic polyadenylation element binding protein 3): enables, IDA PMID:17024188
- Dazap1 (DAZ associated protein 1): enables, IDA PMID:15647502
- Ddx3x (DEAD box helicase 3, X-linked): enables, ISS; ISO
- Dhx9 (DExH-box helicase 9): enables, ISS; ISO
- Eif4a3 (eukaryotic translation initiation factor 4A3): enables, ISO
- Eif4a3l1 (eukaryotic translation initiation factor 4A3 like 1): enables, ISO
- Eif4a3l2 (eukaryotic translation initiation factor 4A3 like 2): enables, ISO
- Eprs1 (glutamyl-prolyl-tRNA synthetase 1): enables, ISS; IEA; ISO
- Fmr1 (fragile X messenger ribonucleoprotein 1): enables, ISS; ISO
- Mettl16 (methyltransferase 16, N6-methyladenosine): enables, ISS; IEA; ISO
- Rc3h1 (RING CCCH (C3H) domains 1): enables, IDA PMID:25026077; IDA PMID:26000482; IDA PMID:26255671; IBA; 2 more
- Rc3h2 (ring finger and CCCH-type zinc finger domains 2): enables, ISS; IBA; IEA; ISO
- Zc3h12a (zinc finger CCCH type containing 12A): enables, IDA PMID:23185455; IDA PMID:26000482; IDA PMID:26255671

Genes annotated directly: enables, IEA; ISO (4):
- Csde1 (cold shock domain containing E1, RNA binding)
- Ddx56 (DEAD box helicase 56)
- Larp6 (La ribonucleoprotein 6, translational regulator)
- Myh10 (myosin, heavy polypeptide 10, non-muscle)

GO term: RNA stem-loop binding
Binding to a stem-loop in an RNA molecule. An RNA stem-loop is a secondary RNA structure consisting of a double-stranded RNA (dsRNA) stem and a terminal loop.
Identifier: GO:0035613
Synonyms: RNA hairpin binding; RNA hairpin loop binding
Parent terms: is a RNA binding
